Gene list: PMC9081434-DataSheet3.xlsx-up-id
Species: Homo sapiens
Database: Enrichr library Rummagene signatures
Study: PMC9081434
Set type: gene sets mined from supplementary tables of open-access papers
Resource: https://rummagene.com/

Labelled up (159):
AADAC, ABCB1, ADH1A, ADH1B, ADH1C, AMPD1, AOX1, APOBEC3B, APOBEC3D, APOBEC3F, APOBEC3G, APOBEC3H, APOD, AQP5, ASPM, ASPN, BAG2, BLNK, BMAL1, BMP4, C1QBP, C5, C7, CALHM2, CASP8AP2,
CCDC51, CCNB1, CCR2, CD27, CD38, CD79B, CDH3, CDKN3, CEP55, CFH, CFI, CILP, CLU, COL15A1, COL1A2, COL3A1, COL9A3, COMP, CORIN, CSGALNACT1, CTSE, CXCL13, CXCL14, CYP2J2, CYTL1,
DOK5, DSC3, EAF2, ELF5, FBLN2, FBN1, FCGR2A, FCGR2B, FCGR2C, FERMT1, FKBP11, FKBP14, FMO1, GALNT12, GDE1, GGH, GINS1, GLT8D2, GMCL1, GMCL2, GMNN, GPR18, GPR87, GRB14, H2AC4,
H2AC8, H2BC5, HACD3, HHEX, HOXA5, IGF1, IGFBP2, IGLL1, IGLL5, IL13RA2, IRX5, JCHAIN, KDELR3, KIF20A, KRT13, LIPT1, LXN, MAD2L1, MCTP1, MEOX1, MEOX2, MMP7, MMRN1, MYOC, MZB1,
NMU, NTS, NUDT6, OGN, PAMR1, PBK, PCNA, PDGFD, PDGFRL, PERP, PLA2G2A, PLTP, POSTN, PPP1R3C, PRDX4, PRG4, RARRES1, RMND1, RNF146, RRM2, RUNDC3B, SCRG1, SEL1L3, SERPINB5, SERPINE2,
SERPINF1, SFRP4, SGPP1, SLC22A3, SLC35F2, SLN, SNAI2, SPINK1, SPP1, SRPX, STEAP1, STEAP1B, SUGCT, SULF1, TBL1XR1, TDO2, TLR7, TMEM14B, TMEM14C, TMEM14DP, TMEM14EP, TMEM230, TNFRSF17, TOP2A, TPD52L1,
TYMS, VANGL1, VCAN, YIPF5, ZFYVE21, ZKSCAN7, ZMAT3, ZNF852, ZWINT
